Secretory cells, Intestine
Danio rerio, singleCellBase

Subtypes: Enteroendocrine
Papers: Single-cell RNA sequencing reveals size-dependent effects of polystyrene microplastics on immune and secretory cell populations from zebrafish intestines
Tissue: Intestine

Markers, PMID 32092251 (2):
anxa4, neurod1
